Organism: Escherichia coli K-12
Source: Gene Ontology annotations
Aspect: biological process
Evidence codes: EXP inferred from experiment; IBA biological aspect of ancestor; IDA direct assay; IMP mutant phenotype

Genes annotated directly (3):
- elyC (envelope biogenesis factor): acts upstream of or within, EXP PMID:24391520; IMP PMID:24391520 | involved in, IBA
- ispU (ditrans,polycis-undecaprenyl-diphosphate synthase): acts upstream of or within, IMP PMID:10217761
- mtgA (peptidoglycan glycosyltransferase MtgA): acts upstream of or within, IDA PMID:18165305; IDA PMID:6368264; IDA PMID:8772200

GO term: Gram-negative-bacterium-type cell wall biogenesis
A cellular process that results in the biosynthesis of constituent macromolecules, assembly, and arrangement of constituent parts of a cell wall of the type found in Gram-negative bacteria. The cell wall is the rigid or semi-rigid envelope lying outside the cell membrane.
Identifier: GO:0043164
Synonyms: 1-2nm peptidoglycan-based cell wall biogenesis
Parent terms: is a peptidoglycan-based cell wall biogenesis
